Disease: acute disseminated encephalomyelitis
Species: Mus musculus
Database: Alliance of Genome Resources disease annotations
Description: An encephalomyelitis characterized by inflammation located in brain and located in spinal cord that damages myelin. It usually occurs after viral infection, but also following vaccination, bacterial or parasitic infection.
Identifier: DOID:639
Synonyms: acute disseminated encephalitis; acute disseminated encephalomyelitides; ADEM; postexanthem encephalomyelitis; postinfectious encephalomyelitis
Parent terms: is a encephalomyelitis; is a Demyelinating Autoimmune Diseases, CNS; is a viral infectious disease
Evidence codes: IEA electronic annotation

Associated genes (5):
- H2-Eb1 (histocompatibility 2, class II antigen E beta): implicated via orthology, IEA based on HLA-DRB1 (Hsa), HLA-DRB5 (Hsa)
- H2-Eb2 (histocompatibility 2, class II antigen E beta2): implicated via orthology, IEA based on HLA-DRB1 (Hsa), HLA-DRB5 (Hsa)
- Ifng (interferon gamma): marker via orthology, IEA based on IFNG (Hsa)
- H2-Ab1 (histocompatibility 2, class II antigen A, beta 1): implicated via orthology, IEA based on HLA-DQB1 (Hsa)
- Nefl (neurofilament, light polypeptide): marker via orthology, IEA based on NEFL (Hsa)
